Organism: Homo sapiens
Source: Harmonizome dataset DepMap CRISPR Gene Dependency
Set type: cell line
Association: gene-cell line associations by sensitivity of cell line to gene knockdown
Measurement: relative cell proliferation

Genes (314):
STXBP6, EDDM3A, PTGFR, DEFB124, NTRK2, CFAP90, ANKRD62, SSTR1, TENT5C, GPC6, DGKG, GNG2, SLC11A1, ZPBP, UBE3A, AGXT2, SAMD7, KRTAP10-8, CLDN10, PDYN, PLA2G4B, ACP3, KCNK18, ZER1, DNAJC7,
ZFHX2, NEFH, BCO1, NEXMIF, TOX2, TPTE2, HSPA12B, IL37, NLRP13, ITPRIPL1, OR10J5, SLC45A2, RNF2, ZNF35, BARHL1, CHST1, FARP1, PLAAT3, DEFB116, FRMD7, GALNT16, CBLN3, SLC10A1, DEFA4, NOVA1,
TMC4, DPEP2, IL16, GPRC6A, PRM1, IL25, RTN1, ZNF514, RETN, RHOJ, SLC12A5, DIRAS3, MKRN3, NTNG2, BPIFB3, PSME1, OR10Q1, PTGDR, STAT3, NYNRIN, GPR135, ZBTB8B, TMEM182, APBB1, KCNA3,
SLC22A17, OR5AC2, DPP3, PHF21B, RASSF2, KLK1, GOLT1A, PGLYRP3, CREBBP, SPTBN5, ZNF208, ZNF493, FAM167A, IRX1, LYG1, CLSTN2, FABP12, ZNF675, GSTM4, EPS8L3, GP9, KIAA1755, IFNA2, TCHP, RNASE13,
KCNIP3, SLC2A8, CPNE6, BPIFB1, OR6Q1, PCDHGB3, XAGE2, PCP2, NRBF2, SYT9, CCL14, UBE2L6, GDPD5, VWA3B, OR10G3, KHDRBS2, CD4, PDCL2, KCNMB2, MOV10L1, GSTM2, MYOZ2, C8A, NAALADL2, LAT2,
C1orf94, VSTM2L, TSPEAR, SMAP2, SIRPB1, ATP8A2, RALGAPA1, GPX5, ECT2L, PTP4A3, TEKT4, PCDHB5, FOXN4, SLC28A2, PCK1, RNASE1, OR4N5, MBL2, MSX1, DCAF5, FABP3, TAB1, SV2A, IL6ST, INPP5J,
ZMYND12, LPAR3, GSG1L, APOBEC3G, PROKR1, PTGER2, BIRC2, GBP6, NDRG2, CD53, ELFN1, IL1RN, KCNE5, RNASE12, ATP4A, ITGA7, MCTP2, KCNB1, GBP5, MROH2B, NPM2, MED12L, TTC31, UBE2T, ANKRD33B,
KRTAP26-1, RBFOX1, NXNL1, COPS7A, CIBAR1, CHRNB4, CCDC159, PLPPR4, FSIP2, EFS, MAPK11, IL31RA, IFNA14, PSORS1C1, ZNF674, GMIP, APBA2, PROKR2, LRRC55, ZNF737, NSG2, WFDC12, CGN, SLURP1, ABHD4,
IL36A, MGP, MYT1L, CNNM4, WFDC5, OCA2, H4C6, DEFB134, RIPPLY1, AP5S1, MYLK4, SPTB, PPP1R9A, NKX2-1, ZNF710, PAEP, DOCK6, DBH, TMPRSS3, RASGRF1, SEPTIN10, ANG, SHISA6, ABTB3, S100A8,
H3-5, OR10C1, NT5C1A, CD5, RYR3, TGM1, NRROS, ZDHHC9, BEAN1, GOLGA6D, LRRC30, NGF, OOEP, NCALD, RSPH1, OR11H4, FAM114A1, MRC1, PKDREJ, RARRES2, SEMA3D, CXCL6, DCAF4L1, TRIM62, ZNF432,
RMDN3, MPZ, OTUD1, SEC14L6, PRKD1, PPP3R2, CTSG, CABS1, SLC17A1, PLCH1, UGT3A1, SLC4A9, OR4D9, ZP1, KRT72, RNF25, C1orf162, OR2L5, DTWD1, IL17REL, CD8A, CMTM5, RBP3, TAF9B, SYNPO,
KCNV1, HTR4, IL4R, OR1J4, ARMH1, CLDN17, LZTS3, NRSN2, CLNK, ASTL, BTN1A1, SEPTIN14, CNGA3, RNASE3, NLRP12, SIGLEC1, TXNDC9, EDDM3B, PIAS3, IGDCC4, PRG3, METTL24, MYEF2, PSMB11, MAP3K7,
LRRC71, RFFL, HSD3B2, RIPK3, CRACDL, SULT1C2, QPRT, ZNF177, KRT27, ANKRD35, ICOSLG, OR1G1, LBP, USP29

Set: SKGI
Cervical Squamous Cell Carcinoma cell line (Cancer Dependency Map)
Link: https://depmap.org/portal/cell_line/ACH-001651
